Gene set: frizzled
Species: Homo sapiens
Database: Harmonizome dataset GeneRIF Biological Term Annotations
Set type: biological term
Association: gene-biological term associations from literature-supported statements describing functions of genes
Measurement: association by literature curation

Genes (22):
NDP, CORIN, FZD3, SFRP1, FZD4, FZD8, RNF43, PAX2, ARRB2, RAC1, FZD1, CTNNB1, LRP6, COL18A1, FZD6, GSK3B, FZD9, ZEB2, FZD7, BMP2, WNT4, SDCBP
